# decreased circulating osteocalcin level

Organism: Mus musculus
Source: Mouse Genome Informatics, Mammalian Phenotype annotations of single-gene genotypes

less than the normal blood concentration of this noncollagenous protein hormone found in bone and dentin, which is secreted by osteoblasts

Genes whose perturbation gives this phenotype (5):
- Esr1 (estrogen receptor 1 (alpha)): Esr1<tm1Ksk>/Esr1<tm1Ksk> PMID:10805804
- Ifngr1 (interferon gamma receptor 1): Ifngr1<tm1Agt>/Ifngr1<tm1Agt> PMID:21308779
- Itln1 (intelectin 1 (galactofuranose binding)): Itln1<em1Cya>/Itln1<em1Cya> PMID:29619269
- Suco (SUN domain containing ossification factor): Suco<Gt(KST050)Byg>/Suco<Gt(KST050)Byg> PMID:20440000
- Twsg1 (twisted gastrulation BMP signaling modulator 1): Twsg1<tm1Ecan>/Twsg1<tm1Ecan> PMID:16934545

Identifier: MP:0030985
Synonyms: decreased circulating BGLAP level; decreased circulating bone gamma-carboxyglutamic acid-containing protein level; reduced circulating osteocalcin level
Parent terms: is a abnormal circulating osteocalcin level; is a decreased circulating hormone level
